# abolished tRNA cytidine N4-acetylation

Organism: Schizosaccharomyces pombe
Source: PomBase single-locus phenotype annotations

A cellular process phenotype observed in the vegetative growth phase of the life cycle in which the posttranscriptional addition of acety groups to a cytosine N4 residue in a tRNA molecule is abolished.

Genes whose perturbation gives this phenotype (1):
- tan1 (tRNA acetyltransferase): tan1delta (deletion, Other) PMID:38295128

Identifier: FYPO:0008345
Parent terms: is a abolished tRNA modification
